Phenotype: EEG with abnormally slow frequencies
Species: Homo sapiens
Database: Human Phenotype Ontology gene annotations
Description: EEG with abnormally slow frequencies.
Identifier: HP:0011203
Parent terms: is a EEG abnormality
Child terms with annotated genes: EEG with focal slow activity (3); EEG with multifocal slow activity (56); EEG with generalized slow activity (29)

Genes with this phenotype in their diseases (9):
- CLN8 (CLN8 transmembrane ER and ERGIC protein): Northern epilepsy (ORPHA:1947, frequent)
- LGI1 (leucine rich glioma inactivated 1): developmental and epileptic encephalopathy 121 (OMIM:621475, 1/4)
- LRPPRC (leucine rich pentatricopeptide repeat containing): Congenital lactic acidosis, Saguenay-Lac-Saint-Jean type (ORPHA:70472, frequent)
- MDGA2 (MAM domain containing glycosylphosphatidylinositol anchor 2): developmental and epileptic encephalopathy 122 (OMIM:621608, 2/7)
- NAXE (NAD(P)HX epimerase): NAD(P)HX epimerase deficiency (ORPHA:555407, frequent)
- OCA2 (OCA2 melanosomal transmembrane protein): Angelman syndrome due to maternal 15q11q13 deletion (ORPHA:98794, very frequent)
- PLP1 (proteolipid protein 1): Pelizaeus-Merzbacher disease, classic form (ORPHA:280219, very frequent)
- STXBP1 (syntaxin binding protein 1): STXBP1-related developmental and epileptic encephalopathy (ORPHA:599373, occasional)
- UBE3A (ubiquitin protein ligase E3A): Angelman syndrome due to maternal 15q11q13 deletion (ORPHA:98794, very frequent)

Further genes annotated to more specific terms (84):
AARS1, ACTL6B, ALDH7A1, AP2M1, AP3B2, ATP1A2, ATP1A3, ATP6V1A, CACNA1A, CACNA1B, CACNA2D1, CDK19, CDKL5, CELF2, CHD2, CHMP2B, CLTC, CNKSR2, CNTNAP2, CYFIP2, CYP27A1, DALRD3, DEPDC5, DHDDS, DNM1,
DOLK, DPAGT1, EEF1A2, ELFN1, FBXO28, FGF12, FOXG1, FZR1, GABBR2, GABRA2, GABRA5, GABRB2, GABRG2, GNB1, GRIA4, GRIN2A, GRIN2D, GRN, HCN1, HID1, KCNA2, KCNB1, KCNC2, KCNH5, KPTN,
LMNB1, MAPT, MECP2, MTHFS, NECAP1, NEXMIF, NTRK2, NUS1, PACS2, PARS2, PIGY, PLPBP, PPP3CA, PSEN1, RNF13, SCN1A, SCN3A, SCN8A, SLC13A5, SLC1A2, SLC2A1, SLC38A3, SLC6A1, SQSTM1, SYNGAP1,
SYNJ1, SZT2, TMEM106B, TRAK1, TREM2, UBA5, UFSP2, VCP, YWHAG
